Organism: Mus musculus
Source: Alliance of Genome Resources disease annotations
Evidence codes: IEA electronic annotation

Associated genes (1):
- Tmx2 (thioredoxin-related transmembrane protein 2): implicated via orthology, IEA based on TMX2 (Hsa)

Disease: neurodevelopmental disorder with microcephaly, cortical malformations, and spasticity
An autosomal recessive intellectual developmental disorder characterized by developmental delay, microcephaly, impaired speech and ambulation, epilepsy, and cortical malformations, with a relatively wide spectrum of severity ranging from early death to intellectual disability with mild motor impairment, that has material basis in homozygous or compound heterozygous mutation in the TMX2 gene on chromosome 11q12.
Identifier: DOID:0070832
Synonyms: NEDMCMS; VANDERVORE-SCHOT SYNDROME
Parent terms: is a autosomal recessive intellectual developmental disorder; is a microcephaly; is a Muscle Spasticity
